Organism: Gallus gallus
Source: Gene Ontology annotations
Aspect: biological process
Evidence codes: IEA electronic annotation

Genes annotated directly (2):
- EPHB1 (EPH receptor B1): involved in, IEA
- MEGF10 (multiple EGF like domains 10): involved in, IEA

GO term: skeletal muscle satellite cell activation
The change of a skeletal muscle satellite cell from a mitotically quiescent to a mitotically active state following exposure to some activating factor such as a cellular or soluble ligand. In adult muscle, satellite cells become activated to divide and differentiate in response to muscle damage.
Identifier: GO:0014719
Parent terms: is a cell activation
